Phenotype: Hyperextensibility of the knee
Species: Homo sapiens
Database: Human Phenotype Ontology gene annotations
Description: The ability of the knee joint to extend beyond its normal range of motion (the lower leg is moved beyond a straight position with respect to the thigh).
Identifier: HP:0010500
Parent terms: is a Abnormal knee physiology
Child terms with annotated genes: Genu recurvatum (35); Knee joint hypermobility (5)

Genes with this phenotype in their diseases (2):
- COL5A1 (collagen type V alpha 1 chain): Ehlers-Danlos syndrome, classic type, 1 (OMIM:130000)
- PDGFRB (platelet derived growth factor receptor beta): acroosteolysis-keloid-like lesions-premature aging syndrome (OMIM:601812, 1/4)

Further genes annotated to more specific terms (39):
- PTEN (phosphatase and tensin homolog)
- PRR12 (proline rich 12)
- CTDP1 (CTD phosphatase 1)
- CSGALNACT1 (chondroitin sulfate N-acetylgalactosaminyltransferase 1)
- GRIA3 (glutamate ionotropic receptor AMPA type subunit 3)
- AP4B1 (adaptor related protein complex 4 subunit beta 1)
- MAN2C1 (mannosidase alpha class 2C member 1)
- ELN (elastin)
- HRAS (HRas proto-oncogene, GTPase)
- LMX1B (LIM homeobox transcription factor 1 beta)
- NRAS (NRAS proto-oncogene, GTPase)
- ANO5 (anoctamin 5)
- AP4E1 (adaptor related protein complex 4 subunit epsilon 1)
- MEFV (MEFV innate immunity regulator, pyrin)
- WASF1 (WASP family member 1)
- AP4M1 (adaptor related protein complex 4 subunit mu 1)
- ORC1 (origin recognition complex subunit 1)
- SLC6A9 (solute carrier family 6 member 9)
- COL1A2 (collagen type I alpha 2 chain)
- TRIP11 (thyroid hormone receptor interactor 11)
- ASCC3 (activating signal cointegrator 1 complex subunit 3)
- AP4S1 (adaptor related protein complex 4 subunit sigma 1)
- XYLT1 (xylosyltransferase 1)
- KRAS (KRas proto-oncogene, GTPase)
- FGFR3 (fibroblast growth factor receptor 3)
- COMP (cartilage oligomeric matrix protein)
- TNFRSF1A (TNF receptor superfamily member 1A)
- CFL2 (cofilin 2)
- ALDH18A1 (aldehyde dehydrogenase 18 family member A1)
- FGD1 (FYVE, RhoGEF and PH domain containing 1)
- FBN1 (fibrillin 1)
- SH3PXD2B (SH3 and PX domains 2B)
- CDT1 (chromatin licensing and DNA replication factor 1)
- FBLN5 (fibulin 5)
- MCOLN1 (mucolipin TRP cation channel 1)
- CHST3 (carbohydrate sulfotransferase 3)
- CANT1 (calcium activated nucleotidase 1)
- SKI (SKI proto-oncogene)
- B4GALT7 (beta-1,4-galactosyltransferase 7)
